# DNMT1 (DNA methyltransferase 1)

Organism: Homo sapiens
Source: TFLink, small-scale evidence

Targets (49):
- SFRP4 (secreted frizzled related protein 4): inferred by curator [IntAct_via_DoRothEA]; PMID 24234451, 22094255
- GATA4 (GATA binding protein 4): inferred by curator [IntAct_via_DoRothEA]; PMID 24234451, 22094255
- HDAC1 (histone deacetylase 1): inferred by curator [TRRUST]; PMID 24475290, 29087512
- EPM2AIP1 (EPM2A interacting protein 1): inferred by curator [IntAct_via_DoRothEA]; PMID 24234451, 22094255
- KIR2DL3 (killer cell immunoglobulin like receptor, two Ig domains and long cytoplasmic tail 3): inferred by curator [TRRUST]; PMID 29087512, 19628706
- RELN (reelin): inferred by curator [TRRUST]; PMID 29087512, 19029285
- GATA5 (GATA binding protein 5): inferred by curator [IntAct_via_DoRothEA]; PMID 24234451, 22094255
- SLC7A11 (solute carrier family 7 member 11): inferred by curator [IntAct_via_DoRothEA]; PMID 24234451, 22094255
- EPDR1 (ependymin related 1): inferred by curator [IntAct_via_DoRothEA]; PMID 24234451, 22094255
- BMP2 (bone morphogenetic protein 2): inferred by curator [TRRUST]; PMID 21551187, 29087512
- SFRP1 (secreted frizzled related protein 1): inferred by curator [TRRUST]; PMID 29087512, 24374650, 23770846
- TNFRSF10B (TNF receptor superfamily member 10b): inferred by curator [TRRUST]; PMID 29087512, 20398055
- RPL10A (ribosomal protein L10a): inferred by curator [IntAct_via_DoRothEA]; PMID 24234451, 22094255
- CDKN2B (cyclin dependent kinase inhibitor 2B): inferred by curator [TRRUST]; PMID 29087512, 19545050
- CXCR4 (C-X-C motif chemokine receptor 4): inferred by curator [TRRUST]; PMID 29087512, 19932585
- MSH2 (mutS homolog 2): inferred by curator [TRRUST]; PMID 29087512, 16473673
- PROM1 (prominin 1): inferred by curator [TRRUST]; PMID 20196115, 29087512
- MLH1 (mutL homolog 1): inferred by curator [IntAct_via_DoRothEA]; PMID 24234451, 22094255
- SFRP5 (secreted frizzled related protein 5): inferred by curator [IntAct_via_DoRothEA, TRRUST]; PMID 24234451, 29087512, 24374650, 22094255
- PTN (pleiotrophin): inferred by curator [IntAct_via_DoRothEA]; PMID 24234451, 22094255
- MYC (MYC proto-oncogene, bHLH transcription factor): inferred by curator [IntAct_via_DoRothEA]; PMID 24234451, 22094255
- CASP8 (caspase 8): inferred by curator [TRRUST]; PMID 29087512, 20398055
- TERT (telomerase reverse transcriptase): inferred by curator [TRRUST]; PMID 29087512, 19914212
- VEGFA (vascular endothelial growth factor A): inferred by curator [TRRUST]; PMID 17934516, 29087512
- RB1 (RB transcriptional corepressor 1): inferred by curator [TRRUST]; PMID 17934516, 29087512
- GAD1 (glutamate decarboxylase 1): inferred by curator [TRRUST]; PMID 29087512, 19029285
- TIMP3 (TIMP metallopeptidase inhibitor 3): inferred by curator [IntAct_via_DoRothEA, TRRUST]; PMID 24234451, 29087512, 22982189, 22094255
- RASSF1 (Ras association domain family member 1): inferred by curator [TRRUST]; PMID 24247422, 29087512
- RUNX3 (RUNX family transcription factor 3): inferred by curator [TRRUST]; PMID 29087512, 22274925
- SFRP2 (secreted frizzled related protein 2): inferred by curator [IntAct_via_DoRothEA]; PMID 24234451, 22094255
- PLEKHA6 (pleckstrin homology domain containing A6): inferred by curator [IntAct_via_DoRothEA]; PMID 24234451, 22094255
- MGMT (O-6-methylguanine-DNA methyltransferase): inferred by curator [TRRUST]; PMID 29087512, 18555750
- CDH1 (cadherin 1): inferred by curator [TRRUST]; PMID 29087512, 18049164, 21846773
- ESR1 (estrogen receptor 1): inferred by curator [FANTOM4_via_DoRothEA, TRRUST]; PMID 15746193, 20211142, 23242655, 21655924, 29087512
- MYL6 (myosin light chain 6): inferred by curator [IntAct_via_DoRothEA]; PMID 24234451, 22094255
- EPCAM (epithelial cell adhesion molecule): inferred by curator [TRRUST]; PMID 20940408, 29087512
- RGS10 (regulator of G protein signaling 10): inferred by curator [TRRUST]; PMID 24475290, 29087512
- IL3 (interleukin 3): inferred by curator [TRRUST]; PMID 15735013, 29087512
- TP53 (tumor protein p53): inferred by curator [TRRUST]; PMID 24006445, 29087512, 21478913, 20570896
- MYL6B (myosin light chain 6B): inferred by curator [IntAct_via_DoRothEA]; PMID 24234451, 22094255
- ACTB (actin beta): inferred by curator [IntAct_via_DoRothEA]; PMID 24234451, 22094255
- RPL13 (ribosomal protein L13): inferred by curator [IntAct_via_DoRothEA]; PMID 24234451, 22094255
- FZR1 (fizzy and cell division cycle 20 related 1): inferred by curator [TRRUST]; PMID 29087512, 18049164, 21846773
- IL32 (interleukin 32): inferred by curator [TRRUST]; PMID 29087512, 20889550
- BMPR1B (bone morphogenetic protein receptor type 1B): inferred by curator [IntAct_via_DoRothEA]; PMID 18167341, 24234451
- MBD2 (methyl-CpG binding domain protein 2): inferred by curator [TRRUST]; PMID 15618232, 29087512
- BIRC5 (baculoviral IAP repeat containing 5): inferred by curator [TRRUST]; PMID 29087512, 17124180
- BAG1 (BAG cochaperone 1): inferred by curator [TRRUST]; PMID 29087512, 18413740
- CDKN2A (cyclin dependent kinase inhibitor 2A): inferred by curator [TRRUST]; PMID 17934516, 17490527, 29087512
